GO term: transcription factor TFIIH core complex
Species: Sus scrofa
Database: Gene Ontology annotations
Description: The 7 subunit core of TFIIH that is a part of either the general transcription factor holo-TFIIH or the nucleotide-excision repair factor 3 complex. In S. cerevisiae/humans the complex is composed of: Ssl2/XPB, Tfb1/p62, Tfb2/p52, Ssl1/p44, Tfb4/p34, Tfb5/p8 and Rad3/XPD.
Identifier: GO:0000439
Synonyms: core TFIIH complex; SSL2-core TFIIH complex
Parent terms: is a RNA polymerase II transcription regulator complex
Child terms with annotated genes: core TFIIH complex portion of holo TFIIH complex (3)
Aspect: cellular component
Evidence codes: IBA biological aspect of ancestor; IEA electronic annotation

Genes annotated directly (3):
- CCNH (cyclin H): part of, IEA
- CDK7 (cyclin dependent kinase 7): part of, IEA
- GTF2H2C (GTF2H2 family member C): part of, IEA

Genes annotated directly: part of, IEA; IBA (4):
- GTF2H1 (general transcription factor IIH subunit 1)
- GTF2H3 (general transcription factor IIH subunit 3)
- GTF2H4 (general transcription factor IIH subunit 4)
- GTF2H5 (general transcription factor IIH subunit 5)
